GO term: CTP synthase activity
Species: Schizosaccharomyces pombe
Database: Gene Ontology annotations
Description: Catalysis of the reaction: ATP + UTP + glutamine + H20= ADP + phosphate + CTP + glutamate.
Identifier: GO:0003883
Parent terms: is a ligase activity, forming carbon-nitrogen bonds
Aspect: molecular function
Evidence codes: IBA biological aspect of ancestor; IEA electronic annotation

Genes annotated directly (1):
- cts1 (CTP synthase Cts1): enables, IEA; IBA
